Organism: Rattus norvegicus
Source: miEAA, miRWalk GO mature

microRNAs (2):
rno-miR-214-3p rno-miR-494-3p

microRNA set: GO0018108 peptidyl tyrosine phosphorylation
